GO term: regulation of protein desumoylation
Species: Aspergillus nidulans FGSC A4
Database: Gene Ontology annotations
Description: Any process that modulates the frequency, rate or extent of protein desumoylation. Protein desumoylation is the process in which a SUMO protein (small ubiquitin-related modifier) is cleaved from its target protein.
Identifier: GO:0060188
Parent terms: is a regulation of protein modification by small protein conjugation or removal
Regulates: regulates protein desumoylation
Aspect: biological process
Evidence codes: IEA electronic annotation

Genes annotated directly (2):
- ANIA_00906 (karyopherin beta): involved in, IEA
- ANIA_05717 (nuclear import receptor PSE1): involved in, IEA
